primary localized cutaneous amyloidosis 2
Homo sapiens, Alliance of Genome Resources disease annotations

A primary cutaneous amyloidosis that has material basis in heterozygous mutation in the IL31RA gene on chromosome 5q11.

Identifier: DOID:0080931
Synonyms: IL31RA-RELATED CONDITION; PLCA2
Parent terms: is a primary cutaneous amyloidosis
Evidence codes: IAGP association of genotype and phenotype

Associated genes (1):
- IL31RA (interleukin 31 receptor A): implicated, IAGP
